Organism: Mus musculus
Source: TFLink, small-scale evidence

Targets (9):
- Foxa2 (forkhead box A2): chromatin immunoprecipitation assay, inferred by curator [GTRD, ORegAnno, PAZAR, TRRUST]; PMID 9441664, 26578589, 18971253, 27924024, 29087512
- Foxf1 (forkhead box F1): inferred by curator [TRRUST]; PMID 16144835, 29087512
- G6pc1 (glucose-6-phosphatase catalytic subunit 1): chromatin immunoprecipitation assay, inferred by curator [GTRD, TRRUST]; PMID 11279202, 29087512, 27924024
- Klrg1 (killer cell lectin-like receptor subfamily G, member 1): inferred by curator [TRRUST]; PMID 29087512, 23775071
- Mafa (MAF bZIP transcription factor A): inferred by curator [TRRUST]; PMID 29087512, 23775071
- Neurog3 (neurogenin 3): inferred by curator [TRRUST]; PMID 10825208, 29087512, 19487809
- Onecut3 (one cut domain, family member 3): inferred by curator [TRRUST]; PMID 29087512, 15381696
- Pdx1 (pancreatic and duodenal homeobox 1): inferred by curator [TRRUST]; PMID 12781686, 29087512
- Slc2a2 (solute carrier family 2 (facilitated glucose transporter), member 2): chromatin immunoprecipitation assay, inferred by curator [GTRD, TRRUST]; PMID 29087512, 11915024, 27924024

Transcription factor: Onecut1 (one cut domain, family member 1)
